GO term: oxaloacetate tautomerase activity
Species: Bos taurus
Database: Gene Ontology annotations
Description: Catalysis of the reaction: oxaloacetate = enol-oxaloacetate.
Identifier: GO:0050163
Parent terms: is a intramolecular oxidoreductase activity, interconverting keto- and enol-groups
Aspect: molecular function
Evidence codes: IDA direct assay; IEA electronic annotation; ISS sequence or structural similarity

Genes annotated directly (2):
- FAHD1 (fumarylacetoacetate hydrolase domain containing 1): enables, IEA; ISS
- FAHD2A (fumarylacetoacetate hydrolase domain containing 2A): enables, IDA PMID:38287013; IEA
